cell tip
Homo sapiens, Harmonizome dataset GO Cellular Component Annotations 2015

The region at either end of the longest axis of a cylindrical or elongated cell. (Gene Ontology, GO_0051286)

Link: http://amigo.geneontology.org/amigo/term/GO:0051286
Set type: cellular component

Genes (7):
- RAB8B (RAB8B, member RAS oncogene family)
- GRM6 (glutamate metabotropic receptor 6)
- EZR (ezrin)
- SLC32A1 (solute carrier family 32 member 1)
- RDX (radixin)
- PI4K2A (phosphatidylinositol 4-kinase type 2 alpha)
- TRPM1 (transient receptor potential cation channel subfamily M member 1)
